meiotic spindle
Nakaseomyces glabratus CBS 138, Gene Ontology annotations

A spindle that forms as part of meiosis. Several proteins, such as budding yeast Spo21p, fission yeast Spo2 and Spo13, and C. elegans mei-1, localize specifically to the meiotic spindle and are absent from the mitotic spindle.

Identifier: GO:0072687
Parent terms: is a spindle
Child terms with annotated genes: meiotic spindle pole (4); meiotic spindle midzone (1)
Aspect: cellular component
Evidence codes: IEA electronic annotation

Genes annotated directly: located in, IEA (5):
- CAGL0D04620g
- CAGL0E05720g
- CAGL0F01397g
- CAGL0H07535g
- CAGL0J11638g

Further genes annotated to more specific terms (3):
- CAGL0C02453g
- CAGL0G06358g
- KAR3 (Kar3p)
